# velocardiofacial syndrome

Organism: Mus musculus
Source: Alliance of Genome Resources disease annotations
Evidence codes: IEA electronic annotation; TAS traceable author statement

A chromosomal deletion disease that has material basis in da 1.5- to 3.0-Mb hemizygous deletion of chromosome 22q11.2 and that is characterized by variable developmental problems and schizoid features. Haploinsufficiency of the TBX1 gene in particular is responsible for most of the physical malformations.

Associated genes (10):
- b2b1941Clo: implicated, TAS (b2b1941Clo)
- Chrd (chordin): implicated, TAS (Chrd<tm1Emdr>) PMID:12810603
- Crkl (Crk like proto-oncogene, adaptor protein): implicated, TAS (Crkl<tm1Imo>) PMID:11242111
- Ednra (endothelin receptor type A): implicated, TAS (Ednra<tm1Ywa>) PMID:9449664
- Ess2 (ess-2 splicing factor): implicated via orthology, IEA based on ess-2 (Cel)
- Mapk1 (mitogen-activated protein kinase 1): implicated, TAS (Mapk1<tm1Gela>) PMID:18952847
- Prickle1 (prickle planar cell polarity protein 1): implicated, TAS (Prickle1<b2b019Clo>)
- Tbx1 (T-box 1): implicated, TAS (Tbx1<tm1Bem>) PMID:15190012; TAS (Tbx1<tm1Bem>) PMID:11239417; TAS (Tbx1<tm1Pa>) PMID:11242110; 1 more | implicated via orthology, IEA based on TBX1 (Hsa), tbx1 (Dre)
- Trappc10 (trafficking protein particle complex 10): implicated, TAS (Trappc10<b2b2613Clo>)
- Ufd1 (ubiquitin recognition factor in ER-associated degradation 1): implicated via orthology, IEA based on ufd-1 (Cel)

Identifier: DOID:12583
Synonyms: CHROMOSOME 22q11.2 DELETION SYNDROME; conotruncal anomaly face syndrome/velocardiofacial syndrome; deletion 22q11.2 syndrome; Shprintzen syndrome; Shprintzen VCF syndrome; VCFS
Parent terms: is a 22q11 Deletion Syndrome
